Tranylcypromine
Homo sapiens, Enrichr library IDG Drug Targets 2022

Set type: protein targets of a drug or compound
Resource: https://drugcentral.org/

Genes (13):
- CYP8B1 (cytochrome P450 family 8 subfamily B member 1)
- CYP2A6 (cytochrome P450 family 2 subfamily A member 6)
- MAOA (monoamine oxidase A)
- CYP2C19 (cytochrome P450 family 2 subfamily C member 19)
- SLC6A3 (solute carrier family 6 member 3)
- SLC6A2 (solute carrier family 6 member 2)
- HTR1A (5-hydroxytryptamine receptor 1A)
- KDM1B (lysine demethylase 1B)
- CYP2B6 (cytochrome P450 family 2 subfamily B member 6)
- KDM1A (lysine demethylase 1A)
- MAOB (monoamine oxidase B)
- DRD2 (dopamine receptor D2)
- DRD3 (dopamine receptor D3)
